# periventricular stratum of APal

Organism: Mus musculus (genes given as human orthologs)
Source: Harmonizome dataset Allen Brain Atlas Adult Mouse Brain Tissue Gene Expression Profiles
Set type: tissue
Association: gene-tissue associations by differential expression of gene across tissues
Measurement: gene expression by in situ hybridization

High expression (963):
C11orf97 C9orf78 VLDLR SMO FMC1 PHC1 CCDC154 PITX1 ANXA10 WRNIP1 PIF1 RNASE6 SMARCD3 MPST FGF14 GGH BANF1 OXLD1 OR51I1 DNAJB11 ZNF326 STAG2 MROH7 PRRX1 CALML4
MFSD8 RPL7 ALKBH1 ACSS3 SLC30A7 TAF11 BBOF1 ZNF830 PGPEP1L FXYD1 MCAT ARFIP1 GM2A LSM14B KLF14 RDH5 EIF2AK3 IL17RE CD68 GAL3ST1 PRLR F13A1 HIGD1B CEP63 GLB1L3
DMC1 EFS RP2 TBC1D13 ODAD3 ABCB10 GLMP VCAM1 PDIA3 DBI TUBE1 F5 CA14 SOX13 JAK1 USP51 SERPINA6 STK38 KICS2 PIDD1 AMFR TOP3B ACY3 CRNKL1 COX18
ERBB3 QRICH2 LOC101928761 FAAP20 SLC43A3 CCDC181 SLK OR11H6 SLC7A10 SPATS2 GNA14 ANAPC16 HEPH OTOS RBM47 OTX2 LSS KLF5 CFAP300 SDCCAG8 DLX4 FOLR1 EFNA1 USP4 LOXL4
RABGAP1L HTR2B PLSCR3 DNHD1 HDAC2 PRXL2A WFDC2 HEMK1 ACAD10 RPS6KA2 TTR PCOLCE2 NAT14 ACAA2 SULF1 MAP2 PRR15 MOCOS PPP1R9A FGF17 CEP57 TMEM237 LTV1 ROR1 PUS3
ADIPOR1 OTOF SLC31A1 SLC16A6 SNU13 CNOT2 BST1 ABCG8 CYCS CZIB FNDC3A AGPS CD9 ANKRD29 DOK7 SFI1 EMX2 ARMH1 SPG21 RBSN CPNE5 CCND3 NPC2 GAPDHS HTT
UBL5 RNF7 DPY19L3 PIGA C19orf18 TMED7 CYSLTR1 ZXDC RGCC ZAN EPCIP ACACB AVEN RRP15 KPTN RNFT1 IL11RA TMEM72 AOC3 LAG3 MOB1B TLR1 ADGRG7 MBLAC2 NAGPA
LIMD2 LMO7 C10orf90 CROCC MAPK1IP1L DZIP1L CYP2U1 PDIA2 SLC5A3 KIRREL1 ACADSB CA5B TCTN3 CFAP65 SPTBN1 SEC14L3 GEMIN4 UPF3A TNS3 HES2 OR7C2 RCE1 ZNF474 RLIM TMEM53
RAD9B MEGF10 NRAS CREB3 SLC4A5 PDZD11 YBX1 MYOF MGMT FUBP1 FBH1 PPP1R1B VIPAS39 KL RNASET2 NAALADL2 SH3BP1 YME1L1 SLC39A1 ASH1L COX7A1 ZFP92 TXNDC9 TXNL4A PRR3
ATP2C1 ALPL MRPL58 MCM2 RDH10 CA12 VAMP7 SPG11 CPNE2 MYO7A CLIC6 SNRNP27 MRPS24 INSIG2 MBTD1 PDIA4 MERTK SPINK8 LRRC10B DIABLO ZNF280B SSBP2 ZNF410 ZMYND10 CEP192
TPM3 PBXIP1 USP35 NUB1 TCN2 NPL SYNE2 H2BC7 KLHL20 KCNU1 SLCO5A1 SFRP5 SIN3B MEAF6 CAB39L TRPM3 FAM76B TGM4 UQCRC2 LOXL2 ARL2BP PARP2 RHOD MFRP HELB
CCDC39 MATN3 STAT4 CXCR5 DNAJB13 ARMC2 UBE2E1 GUCA2A PLXNA2 TXLNA TIMM29 SHTN1 AMMECR1L TMC3 CHCT1 TAS2R14 LRPAP1 CEP55 RARG TMEM138 MSX1 CFAP57 CTSC SLC22A14 H1-2
EFNB1 CNOT9 WDR86 LAX1 ARAF FAN1 POLE4 TP53BP2 BCL9 SOAT1 NOTCH2 ALAS1 ZCCHC4 EIF2A CCND1 CCDC187 CEP70 STIM1 FSIP1 KCNE2 LPO FMO5 SMARCC1 KCTD18 CD63
MBD3 PPIC STEAP1 EPB42 PROSER1 COL9A3 ZSWIM5 CDK11A THAP11 NXN GPR83 SLC35F3 TMEM98 C1orf115 MED29 CASQ1 ARHGAP42 AP5B1 TMC7 RSPH4A ABHD15 NXNL1 DOCK7 SH3PXD2B PHF10
TBC1D9 PRELID2 LIMD1 DLX6 F2RL1 FNDC3B ATP6V0A2 FADS1 GAS2L3 MFAP4 PLPPR1 PLA2G4D SCO1 MPHOSPH6 HSPA5 CRTAM KCNMB3 RPH3AL MIGA1 CCR4 METTL21C FIRRM UBE2D2 SMG7 POF1B
FBXL20 SPATA25 GABRB3 THYN1 MORN5 LPCAT3 LAMB3 TSPOAP1 GTF2A1 AQP1 THBS3 PTBP3 NEDD1 TAF5L KRT18 KLK9 C3 CWC22 LRRC27 ZNF560 RTP4 STRA6 EPAS1 GNRHR TMEM232
HMOX1 DHX40 CD46 MMRN1 SSR3 GEN1 ITPRIPL1 VPS54 NID2 SHISA2 IFT38 ERCC6L RBPMS2 COQ4 ZUP1 XRCC6 ELK3 TBC1D2 FAM91A1 TMTC1 DSG2 GNAT3 CDC42BPG ARHGEF5 INO80D
CLBA1 FAP MOXD1 TREM2 CEP57L1 SIKE1 DENND4C SLC35D3 UBIAD1 TRAF1 ABCC4 NPAT TTLL8 ZBBX TNFAIP8 TAS2R39 MALT1 RASGRP2 LEPR CHID1 DAZ2 COL7A1 COL8A1 ADCY5 DPPA5
USP30 HNRNPA2B1 BEND3 TOMM70 GSTZ1 BCAM CRYZL1 PCGF1 TP53RK GUK1 DRC9 LDB1 DUSP13B SF3B5 CYP3A5 PRR32 SLC35G1 TMEM117 BLOC1S1 DRD2 FAM110C CLDN2 CFLAR FKBP14 SLC35F1
FGF21 PISD FHAD1 KLHDC7A ZFP36L2 SLC35E1 TBCD GDF6 OCA2 ECI1 LTN1 TOR3A RGL2 H1-8 TM4SF1 CUL2 RARB SLCO2B1 CCR2 IKZF3 ATP7A GUCY1A1 ACE FUNDC2 HGFAC
IRF2BP1 GPR155 BCLAF1 DCLK2 SLC75A1 OAF AREL1 EPM2A AFG3L2 ILF3 AP1S2 TBCE FANCM ELMO3 FBXO46 OLR1 AREG MTMR9 SH3RF2 CFAP263 TMEM221 PHF14 PJA2 WDR43 LDAF1
SDHC LMO4 VPS33A FADS2 XRN2 TRIM45 ADGRG3 CORO2A VMAC NUDT1 GMIP CNDP1 ONECUT2 HADHA CD28 VASN APOE QTRT1 MTMR7 LRRK2 ARMC3 STOM RETREG3 ST13 ETFA
ERAP1 UQCR11 CXCR6 PNPLA7 ATP5PD CCDC178 HEG1 GTPBP3 SLC36A3 ATOX1 NEXN BBS7 PYROXD2 RYR2 CCR5 KLF8 PARD3 PLTP NPY2R SLC27A1 PDYN GNPNAT1 PON3 DRD1 SDR9C7
LYPD1 CDK5RAP2 SAXO4 H2AZ2 CALR RGL1 NMU SPAG8 EPHX1 ITGB5 TET1 NIBAN2 ERCC3 NCKAP5 CLDN1 MAFF TUT7 MOSPD1 SEC63 TRIM35 MNMIP1 TRABD LGALS3BP RAB24 KIF26A
HOXD4 PRKD3 TTLL6 RGS9 RRS1 ABL1 SAMD7 CRB2 EIF4G1 PDE10A GRK1 CRACR2A CHDH XPO7 NAAA NCR1 ITGB2 HPGD SMPDL3A SHBG FCHO2 STRN SOX8 CPS1 SERPIND1
RTL6 SRA1 ADGRA2 TRPV4 MCTS1 MAN2B1 KCNK7 GKN2 RAB11B FRAT2 IGFN1 SIX3 WFS1 TMEM9 BZW2 CYP20A1 LRP5 CSF3R GPSM3 DHTKD1 SLC6A18 CCDC158 DEFB116 COX7A2 TRMT2A
MLANA C11orf96 MORC4 SBF2 DGKH SMIM14 RPL14 GRIA1 TCF23 UVRAG EIF3G RIN3 AAR2 UBTF TDRD9 B2M LUM CTNNA1 CRHR2 RAB19 SGMS2 TRMT1L CCDC117 PLXNB2 ZFYVE16
FOXF1 IZUMO1 RBM44 PSPH F11R WWC1 TCAF1 NLRP6 QPRT ORMDL2 UGT2B7 DGKA LPAR3 AP3B1 ABHD17C PRELP CDK5R1 SERPINB8 WDR75 SLCO6A1 PDP2 OR5J2 HSBP1 RIOX2 RNF122
PEAK1 SLC26A2 LRRIQ1 TMEM95 NFYB ARL6IP5 CFAP141 B3GNT7 SSH2 P4HB CUL4A ERMAP COA5 SELPLG GCKR CFAP44 ABCA8 GRM8 ASCC2 LIPN TMEFF2 ZFP62 CPA3 MTPN GPR88
PRDX6 DPY19L4 CCR8 LARS1 SMAP2 PGPEP1 LCORL UPK3B NHS CCDC27 TRPT1 SSNA1 FAM117A P2RY12 DPH7 MORC1 NUP37 DNMT3L JPH4 HACL2 RNF181 DUSP18 APOF QSOX2 AMBN
GIT1 TPK1 RGS2 TRIM8 RIC8B GLOD4 YBX2 CD302 SFTPA1 SLC46A1 SOWAHA LRRC41 PBX2 SCUBE3 AP3M1 ACKR5 GPR151 LSMEM1 AMIGO3 ARTN TPH1 OR14J1 RPS14 ESM1 CCDC157
VGLL4 RILPL2 JMJD8 CECR2 PPP1R2 TMEM45B OLFML1 NIFK MRTFB TCEAL5 ADGRA3 LSM6 CPT1A YOD1 FZD4 SPATA32 FMO1 DKC1 NETO1 ESRP1 ANTXRL COL6A1 UPF1 GAL3ST4 CDX2
GKN1 ITGAM FEZ1 SLC25A19 BORA ABHD14B LLGL2 DCTN5 SEC16A LHFPL1 ADGRF3 KCTD19 CHD3 OTULINL DNAL4 MAD2L2 FAM133B MED30 EXOSC2 CCNO MYBPH SLC24A5 RBP1 HNRNPR HS1BP3
GAPVD1 SH3BP5 NLRP12 CENPO BKGD CARD9 RAVER1 CCDC80 ZSWIM7 DUSP11 RNF2 CPNE7 CYP1A2 CFAP43 PTGR2 IRX6 CSNK1D SIL1 URB1 CITED2 PPFIBP2 PRKCQ LRRC45 SOSTDC1 CD6
C9orf43 CDH1 CKAP2 PSD2 INS NSG2 ACTN1 KSR1 FBXL6 MMUT HOXB3 F11 FKBP1A WDR17 TAS2R40 ANKZF1 PIERCE1 C16orf90 PPIL4 VPS26B SPRY1 ELAPOR1 SULT1C2 CFAP251 FARS2
RASGEF1A PRXL2C LY6G5B NECAB2 ZNF316 PATE2 VRK2 LPAR4 SNX9 WLS ZNF236 EPHA6 ANTXR1 MED9 RAPGEF4 ECRG4 SPATA18 BPIFB2 RABGEF1 UHRF2 STRA8 KANK3 PABPC1 DAB2IP COPZ2
ASXL1 NT5DC2 USP42 MFGE8 ARHGAP33 DDX60 GNAL CFAP276 DBR1 SNX22 TMEM236 NEUROG2 PRRG2 ASB11 SCIN MEIS2 PER2 CD55 IFI35 HHEX ALCAM DNAH12 ITGB8 LRRC56 GOLGA7
SNAI2 GLO1 CILK1 FBLN5 SYNDIG1L TSPAN31 KRT6B HDAC1 ST6GALNAC2 COX6B2 ZP3 NIBAN1 NONO P2RX7 CHD1 GABRA2 CDH17 PPP1R9B GCM2 SLC22A16 CLIP1 C20orf96 DDX27 ZDHHC5 MACROD2
TAS2R38 DHX29 FSTL3 TMEM234 RALGAPB XPA SVOPL DLG4 NUDCD3 WDR64 PINX1 USP2 BACC1

Low expression (628):
SOX15, EIF2S2, LRIG3, IL27RA, CDKN2B, RAB5C, SOX6, EFR3B, AQP7, POPDC2, ERMP1, KLF15, NT5C1A, PIGN, PSMB10, HOXA10, TEX47, CASP9, UBE2V1, TSN, PRIMPOL, SFTPC, INVS, INTS4, DKK1,
MMP3, FIG4, SCP2, RGS19, PDCD2L, ATPAF2, PAX3, UAP1, KDM2B, PRDM9, SLC26A3, ARMCX3, VSIG2, TLCD3B, CCIN, TBC1D23, MRGPRD, CCDC28B, WRAP73, SRPRB, ADGRE5, C1orf174, FGG, LAIR1, PPP3R2,
IRF7, CLCN7, MYC, PSMD1, CRBN, PCDHA12, SEMA5B, THAP1, TNNI3, RC3H1, RBM48, SFN, RAD51AP1, NUDCD2, SERPINA12, SIRT1, PGLYRP2, HPDL, PTF1A, GOLPH3L, BCL2L13, INCENP, CDK2AP2, GALNT12, CDH12,
RNF8, CCL17, GRID2IP, FABP12, UBE2E2, HIVEP1, CBX3, ADAM7, ABCF2, ZNF750, WDHD1, EOMES, SIAH1, STEEP1, ELMOD2, CSDC2, ADCY8, KRTCAP3, ANKS6, PLA2R1, PTPN20, PTPN14, USP39, FCRLA, SNAP91,
PPM1G, TSTD2, TRIM68, RAB38, AVL9, SAMD10, PFDN4, FRS3, SUPT4H1, GADD45B, CD14, ECHDC1, SERPINB12, KLK3, TMEM80, HAPSTR1, LRRC72, NCF4, NRL, SYT13, LOC102723903, PPP1R3F, S100A4, KCNIP1, OXA1L,
TCEANC2, CHRNA4, DDX11, EMP3, B3GNT5, UTP3, FUT7, SMU1, CLEC1A, WDR81, NECTIN1, FXYD4, PIK3CB, NUP42, ADAD2, PSMF1, GCH1, TCF7L1, PRKCA, CXXC4, ZNF622, GPR65, NOS2, HHAT, TAF1D,
PCDHB8, CDK15, EBF2, GPATCH11, APOA1, KCNH2, DNAJC27, CCDC51, MKRN3, FOLR2, PTCHD4, GDPD3, FNDC11, BRF2, MGA, PSMB1, WNT5B, KLHL25, HSPA13, TMEM89, IRX4, FBXO31, KIF12, CYP4F8, DECR1,
HGD, WNT8B, HES3, TONSL, PIRT, XPNPEP2, RAD51B, GTSE1, IL15RA, FAM78B, CDX4, RGMB, LAMTOR3, SPATA9, CCDC71L, MAP6, RPH3A, SEMA7A, UBQLNL, RNF208, CA8, RAD1, PCDHB12, SFRP2, SHLD1,
FLYWCH2, KLC1, STX1B, SLC7A1, LNPEP, ZNF267, OLFM1, BICD1, TMEM243, DHRS7C, OR52B4, CTF1, OTX1, SLAIN2, TARBP2, RBBP5, KLHL1, KCTD9, NOP9, RSPO1, BEND5, EMC8, SPSB1, HCAR2, CCDC88A,
MGAT5, RNF144A, SEPTIN14, DYNC1I1, SLC10A7, ITGA5, NTN3, SH2D3C, IGBP1, LIPI, PIP4P1, RGS7, NTM, POLR3D, BUB3, TNFRSF21, CRISP2, FAIM2, TRMT10A, FASTKD3, RAD17, CHMP4C, SPOPL, INTS15, LRP2BP,
SLC25A12, ZYX, MRPL48, RAB29, HNF1A, HDAC10, ZNF513, GBP5, SYCP2, MC3R, EPOP, ABCD2, CHRNA3, SENP5, GBP3, MUL1, POMT1, ZCCHC17, HACD1, TMEM87A, SUOX, GOLT1B, GPATCH2L, RIPOR3, UBD,
MORF4L1, NPAS4, TVP23A, HCK, DCUN1D4, ACAD9, CRLF2, PPHLN1, ABCB7, HOXB6, CELSR3, TMEM65, MAB21L2, GPT, ATP13A2, NFATC1, SLC20A1, KCNA7, HAO1, CYTH4, UXT, SPICE1, ZNF771, NHLRC3, GALNT15,
SLC35F2, PDIK1L, FZD1, DNTTIP2, IGSF9B, KPRP, ICAM1, LBX1, ADISSP, IL22RA1, GATC, LOC102723899, CASP4, PPP2R2C, NR2C2, UBQLN1, ITGAX, ATOH1, ASB9, BICRA, HEMGN, ERC1, GPAA1, TUBG2, PDIA5,
USP9X, DLST, ATRX, DDX21, TTLL12, RNF166, LRIG1, TMF1, SIPA1L2, VARS1, ULK1, POU2AF2, RAB13, FAM217B, CHCHD1, PIP5KL1, RHEBL1, GTPBP8, POU2F3, AVIL, REG3G, PPP1R21, MOB3B, NDUFA12, CPSF4L,
TRAPPC2, PTGFR, ZFAND2A, TSPAN32, DDX47, SPATA3, BANK1, ACTR10, ZNF449, SEPTIN10, C11orf52, PPP4C, CPSF2, NALF1, DUSP3, GNAZ, DENND4B, EMC6, GRM1, RASIP1, SZT2, VASH2, BPIFA1, MTHFD1L, KNOP1,
ZSWIM9, CSPP1, TMX3, ZNF689, DNAH8, CHGB, ORAI1, CNTN6, STIP1, NEU4, RAB39B, PKNOX1, PEX13, MROH6, SLFN5, ALDH3A1, TBX21, MLST8, PSMD2, IGHMBP2, COASY, GLIS1, LGSN, SACK1B, PPA1,
CEP89, CLDN12, SCAP, UBE4A, NEUROD1, PKP4, RAD50, PUS7L, RAB4A, HUS1, SPSB2, MFSD6, NOP10, SEPTIN5, MEX3C, FHOD3, CREB3L1, HCRTR1, SLC2A4, REEP6, SOX17, RHOH, KRT13, FBXO21, PSENEN,
ZNF569, DUSP7, HR, CASP8AP2, BARX2, CCDC9B, MAGOHB, ADAT2, NCAPG2, MRPL4, INTS12, AIPL1, MISP, SLC6A12, REPS1, CDCA8, MBIP, PARP16, EXOG, KCNIP4, NT5E, GABBR2, TCF21, FUCA2, MCPH1,
STXBP1, ALKBH2, TMEM169, DPYS, APBA1, NOXRED1, GDAP1L1, LINGO4, EIF4A3, JARID2, AMIGO1, MEOX2, PRF1, CABP4, GK2, TMEM127, TM9SF4, RBM18, NKAIN4, NDUFA8, REG1A, SPZ1, MSANTD1, NKIRAS2, PI4K2A,
OR10V1, DRAXIN, ETV6, PPP4R1, PSMA7, MAF1, ZNF341, NSUN3, RARA, STMN2, MYH13, GDF15, ART1, BET1, XPNPEP1, JKAMP, PCCA, MXD3, TRMU, BCL2L14, ASL, SLC30A10, STYXL1, LSM12, B4GALNT2,
COX19, PEDS1, ZNF628, SRP68, PRCC, CMPK2, DLX5, CPNE1, ZNF729, TMEM200A, NDUFB4, SOWAHB, MPHOSPH9, SMARCD2, PRRX2, MAPK11, WIPI2, IL12RB1, IL13RA2, C19orf81, CASTOR2, PLA2G10, CD247, GOLGB1, POLR3G,
GNGT2, IMMP2L, FMO3, CDK18, ITGA7, MTMR1, PALM2AKAP2, GLI3, SCRT2, TMEM184B, NGRN, LGALS2, BTBD3, TEX2, SLC61A1, CREG2, SNX11, TINF2, LRRC18, CLN3, PACC1, GSX2, TATDN3, NUBP2, HTR5A,
SGCA, RAB32, C9orf72, WASF1, ACER3, PEX7, EDEM2, C20orf173, HERPUD1, SPINT4, C20orf141, MAP4K2, CNTLN, RNASE4, ACRBP, ACER1, PAK4, LMAN1L, ADPRM, NOP53, YTHDF2, MBD3L1, TMEM163, KIAA0040, CADPS,
SLC8A3, MARS1, KLHDC2, ANO1, CDH16, ATG5, KCTD21, RPP30, MRPS7, SALL4, MRPL19, PPL, TEKTL1, SLC35E2B, STMN3, NAV1, RBPJ, ELAVL3, GOT1, MYF5, PTP4A3, NR4A2, PLD5, SMC5, TOM1L2,
NTAQ1, ST18, MTNAP1, S100A5, CTSE, ZNF503, COX7B, TBCK, HOXC10, ZC3H11D, GRHL2, ZMAT4, CRK, CAPZA3, DTYMK, STK11IP, RAG2, RFX1, PRDM4, RBKS, KCNA3, TMEM240, TRIM28, PLP2, ATP6V1B1,
FECH, CES3, SLC27A4
